Organism: Rattus norvegicus
Source: Rat Genome Database disease ontology annotations
Evidence codes: ISO sequence orthology

Genes annotated directly (1):
- Fbn2 (fibrillin 2): ISO from OMIM; ISO from ClinVar PMID:11754102

Disease: Macular Degeneration, Early-Onset
Identifier: DOID:9006437
Synonyms: EOMD
Parent terms: is a macular degeneration
